Regulator: Rfx2 (regulatory factor X, 2 (influences HLA class II expression))
Species: Mus musculus
Database: RegNetwork

Targets (5):
Foxj1, Pou5f1, Gps2, H1f6, Mynn
